Organism: Homo sapiens
Source: Alliance of Genome Resources disease annotations
Evidence codes: IAGP association of genotype and phenotype; IEA electronic annotation

Associated genes (2):
- IKBKG (inhibitor of nuclear factor kappa B kinase regulatory subunit gamma): implicated, IAGP PMID:10839543; IAGP PMID:15833158; IAGP | implicated via orthology, IEA based on Ikbkg (Mmu)
- NSDHL (NAD(P) dependent 3-beta-hydroxysteroid dehydrogenase NSDHL): implicated via orthology, IEA based on Nsdhl (Mmu)

Disease: Bloch-Sulzberger syndrome
A genodermatosis occurring mostly in females and characterized by skin changes in three phases - vesiculobullous, verrucous papillomatous, and macular melanodermic. Hyperpigmentation is bizarre and irregular. Sixty percent of patients have abnormalities of eyes, teeth, central nervous system, and skin appendages.
Identifier: DOID:12305
Synonyms: Bloch-Siemens-Sulzberger syndrome; Bloch-Siemens syndrome; incontinentia pigmenti; incontinentia pigmenti, familial male-lethal type; Incontinentia pigmenti syndrome; incontinentia pigmenti, type II
Parent terms: is a pigmentation disease; is a Skin Abnormalities; is a Genetic Skin Diseases; is a Multiple Abnormalities
